telangiectasis
Homo sapiens, Harmonizome dataset DISEASES Text-mining Gene-Disease Association Evidence Scores

Set type: disease
Association: gene-disease associations from automated text-mining of biomedical literature
Measurement: association by text-mining

Genes (125):
ACVRL1, ENG, SOX18, BAK1, ATM, CENPB, SMAD4, TGFB1, CMC1, PINX1, AFP, GDF2, PORCN, RLBP1, MRE11, BMPR2, TPPP2, FAM111B, VEGFA, DOCK6, ARAP3, FBLL1, BMPR1A, NDP, CENPS,
RNF168, LIG4, F8, TRIM21, ACVR2A, ELK4, VPS9D1, SRSF1, APLN, DGCR8, LIG1, GLUL, CD79A, FOXC2, TP53BP1, ZNF79, RUVBL1, NBN, BMP10, ABCA4, CDK5R1, EFNB2, VLDLR, CENPC, TAMALIN,
SRY, FYN, SLC6A19, VWF, ZFHX3, HTR1F, TSC22D3, RHO, CMA1, UBTF, RAD50, NPAT, FLT4, SLC17A5, ACVR1B, CLDN5, XRCC1, GSTP1, XRCC3, TERF2, GSTA1, TGFBR2, APEX1, ALPG, ALPP,
ALPL, CENPF, COL5A1, TGFBR1, ALB, BIK, POLK, KLK5, PDIA3, PDPN, FHL1, NEUROD1, JAG1, MACROH2A1, XRCC2, KLF5, MCPH1, SOX17, AIF1, TREX1, HEY2, APTX, NAGA, SETX, SLC10A2,
PANK2, ARPP21, CDC6, SIL1, ATXN7, APLNR, CDC25B, TOP1, FZD4, NR4A1, GREM2, SPINK5, GFAP, NOS3, PROX1, TGFB2, FEN1, RO60, ALK, TPM3, FOXG1, RNASEH2A, CDC73, HLA-C, CKB
